Organism: Homo sapiens
Source: GTRD 20.06 (part 5 of 6)
Method: at least one ChIP-seq meta-cluster of the factor in the promoter, -1000 to +100 bp from the transcription start site

Bound genes, continued:
TEX2, PTGES3, PPP2R1A, RAB24, TRPC2, MIMS2, CBX4, DHCR7-DT, PDCD6IP, KIF27, SENP8, RBM4B, ZNF526, SNORA16A, AQP11, TMSB10, ZNF566, MTMR14, C5orf24, EIF3J-DT, BAG6, SHISA4, AKR1E2, SLC9A3-OT1, GPN3,
ENSG00000272384, AC068473.5, PROSER2-AS1, PTGR2, HPCAL1, ARHGEF2, HEATR5A-DT, AC098614.1, AC073050.1, GINM1, FAM3C, STK25, NHLRC3, ZNF483, SLC23A2, ZGRF1, MIR4734, C1QL1, MOB3B, LOC105372988, AZIN1, EXOSC5, GSK3A, AL354892.2, H2BC14,
MAPK6, ZNF140, CDC20-DT, IL6R, PTPRR, NOL6, ENSG00000228903, ENSG00000232599, LOC100287290, PRPF39, ENSG00000227589, BICD1, PDE7A, DNAJC30, TRIM27, PDE4DIP, MPZL3, MLEC, PRR14, LYL1, NIBAN2, ANO6, ARV1, ZNF525, TIMM10,
DEK, PPIG, SFT2D1, PRKCSH, NOS2P4, NPHP4, SRCIN1, LAMP1, SYT7, GK, RN7SK, EIF4G2, TP53TG5, RMND5B, ADAM12, MTAP, CYBRD1, XRCC6, PRKD2, ANKRD46, NDUFA5, SOBP, TTC14, ENSG00000225442, MRPL33,
CACFD1, RPS27AP4, FAM111B, AC005759.1, NCAPH, SELENOO, AC245041.2, NHERF2, PPCS, LSR, LYPD5, AL035427.1, CA5A, C10orf88B, ENSG00000273249, LINC02139, TM7SF2, NUP62, TRIM21, LSM10, MRPS27, ENSG00000269303, DOK1, RPL21P117, TRPM6,
RABL6, CHEK2P2, AGPAT1, NAAA, SENP6, ARHGEF33, PPM1K, STIM2-AS1, RNU11, SOCS4, ARIH2, ENSG00000271380, RTL5, UEVLD, HCG18, PPP1R12B, KIF13B, ENSG00000261804, AC013546.1, SCARB2, GNB1L, SLC28A2-AS1, ZMAT5, ENSG00000280266, PRODHLP,
BAHD1, CEP43, RPLP1, ZNF843, RPS6KC1, PCIF1, AC013726.1, GRIA3, RBAKDN, CDV3, PPM1J, RAB35-AS1, ATP1A3, TWSG1, ENSG00000223813, PEDS1-UBE2V1, STIMATE-MUSTN1, TOP1, AC098850.2, PRP4K, FZD3, MMS22L, RPL17-C18orf32, GOLGA8A, MYRIP,
APOB, ROR2, BRAP, LAGE3, RAB6C, RELN, AL160408.4, AC254629.1, AL451007.2, TMEM183A, AC025283.2, TROAP, MELTF, SMG1P1, RASGRF1, DRC5, RCAN2-DT, ZNF470-DT, FAM222A-AS1, ENSG00000236200, ENSG00000280388, DENND1B, ENSG00000280302, ILDR2, LURAP1L,
SH2D3C, PNMA8A, MLF1-DT, SH3BGRL, FASTKD3, CASTOR1, GSEC, CTSC, RBM19, KLK6, TRAFD1, ENSG00000259251, RAB28, NKAIN3, FTL, DDX39B, CC2D1B, SKA1, ENSG00000278077, EXOC8, HELLS, ENSG00000224043, OIP5-AS1, CHRNB1, YARS2,
DCTD, SGCB, HS3ST3B1, HSPBAP1, MAPK8IP2, PTGER3, ISM1, ENSG00000124224, PPP1R10, YDJC, AC078909.1, ARHGAP1, MTFP1, AC026367.2, UBA1, NSUN2, ENSG00000105694, KLHL7, LOC124902108, COX7A2L, TMEM184C, CDH4, PLEKHA4, ZNF559-ZNF177, WDR41,
ABCC10, BTF3, PKN2, ENSG00000236514, PPP4R1, VEZT, ENSG00000221857, TULP2, ADGB, AL035420.3, ZNF391, AC009097.4, RAI2, LINC00629, BTBD17, TRGV1, EXOC5P1, ENSG00000269961, FAXDC2, ZBTB26, PLPPR2, SLC25A25, LCMT1-AS1, PLCB3, CD151,
EPM2AIP1, VCF1, ARHGAP33, ENSG00000270982, UBTD2, OVCA2, CDK5, ENSG00000253125, PDPR, OSBPL8, HEXA-AS1, PXDC1, AC105020.6, CSTF3, MIR5689HG, GRSF1, TTC9-DT, ENSG00000226212, ADAMTS14, ALG10B, FGF11, TOP2B, KIAA0319L, ZNF711, LRRC78P,
ZNF423, TMEM134, CAND2, AARSD1, KLK2, ENSG00000261553, AC006299.1, SLC67A2, THAP8, ZFP1, MDGA2, SRSF2, YPEL3, AK5, GADD45A, LOC100422398, AC144831.1, AL158847.1, FAM120C, ATP2A3, CPEB1-AS1, ITGB3BP, ENSG00000223745, ENSG00000259475, B9D1,
AC087752.3, POPDC1, MAP2K4P1, TXNDC5, MAP2K7, C9orf43, DCAF7, CCDC61, DYRK2, PSMC5, PKN1, HSPA13, PLEKHM1P1, CRABP2, ENSG00000176912, TSHZ2, DDIAS, CDC42EP2, ELOVL2-AS1, NBN, ENSG00000256100, MYL4, ADGRV1, AGRN, GCHFR,
AL356488.2, LRRC34, RUSC1-AS1, GID8, FAM3A, TMEM120B, CELF6, MARK1, TMEM64, SPTSSB, ZNF596, NAP1L1, CCDC183, ASF1A, GRHPR, RTRAF, LMX1B-DT, ENSG00000271949, MPHOSPH6, TRCR1, AC128709.3, SOX18, SLC25A14, MARCKS, YIF1A,
TFG, RSPRY1, MKRN3, CR2, ENSG00000225205, PAX6, PCSK6, ENSG00000269514, SPINK4, MC5R, ZSWIM6, REV3L, ZHX3, ZNF280C, AC074032.1, SUGT1, MAGED2, CCDC18, TIAL1, UFD1, SUMF2, PRAF2, RCOR2, EIF2B1, DNASE1L1,
YWHAQ, GSS, AC104123.1, ENSG00000281938, SCLT1, ATP2C2, BCL7B, LOC105376944, NCR3LG1, MICAL1, GLB1L, SLC61A1, RABIF, BAZ2A, TMEM185A, AC108134.2, AC021549.1, RNA5SP237, LCN10, DR1, DNMBP, B3GALNT1, GALNT14, MSL3, XPO5,
COCH, ARL4C, MYPOP, ZNF665, COA7, PLAU, CPD, DPP9, ENSG00000232504, VIRMA-DT, RNU4-1, ZFP82, ENSG00000205976, LINC00921, FBXL8, SMURF2, SQOR, RESP18, HSPE1, VWCE, ZNF141, ILKAP, SPESP1, FGF5, CYP1B1-AS1,
YWHAB, PPP1CA, ZNF287, ENSG00000205971, ADAMTSL2, DCLRE1C, H3C10, ZNF341-AS1, LINC00536, GMFB, RPS8, TTLL4, MOSPD1, ATF7IP, HNF4G, PCDH1, GMPR, ENSG00000213430, LRP8, C1orf210, IL17RD, COX6B1, ENSG00000283010, SACK1D, CD248,
SLC4A2, RAB35, ANKRD30BL, SNAPC5, ENSG00000242242, ALG11, AP001160.3, PMS1, THOC5, ENSG00000279753, TWF1, ENSG00000259784, TNKS2, DSCAML1, SKIC3, CCNB1, NNMT, ZBTB7B, MTMR9, RAB1B, NUP93, LINC00933, CYTH4, PPME1, FRG1-DT,
SLC9A7, DIRAS1, ENSG00000250644, OLFM1, MAPK1IP1L, FHL1P1, OPN3, RPRD2, C9orf40, C1QTNF1, ACP1, VILL, SOS2, USP19, ENSG00000237276, CCDC110, DEF8, DCAF4, TMEM68, TRIP11, CRIPT, WDR93, RSBN1L, AC112220.2, ENSG00000226445,
UBE2J2, SAT1-DT, CREBL2, AC008572.1, PPP2R5B, CCT7, ZNF627, COMMD5, TIPRL, FRG1JP, ATP6V1G2-DDX39B, VDAC1, SPATA2L, ARHGEF17-AS1, NRBP1, NDUFB6, COA1, CDIPT, ZNF354A, RIOX1, LPCAT1, SNRNP35, SRP9, DUS3L, AP001062.2,
SGF29, AL118558.3, PRSS27, EPIC1, CCNP, AP001267.1, TRAF1, POLR1A, ETNK2, TOM1L2, DLG1, DBNDD1, NGLY1, RNF182, TMEM273, BTBD6, DCXR-DT, ENSG00000254791, SNCA-AS1, CBLB, ENSG00000253603, LOC100421023, PABIR2, CBX7, APBA2,
STK4-DT, TINAGL1, ASTN1, CISD1, PECR, INSIG2, FOXF2, ETFA, AP1B1, NFIL3, TTLL3, OGFOD2, FTH1P10, CIART, ENSG00000230021, EP300-AS1, HNRNPF, CLASRP, CPEB3, CARD14, TRMT11, SNX27, SLC7A6, ARID1A, PYDC1,
TSACC, LRCH4, UXT-AS1, AC012531.1, TSPAN9, LARGE2, RINL, FRMD6-AS1, GALR2, AL139246.5, MGAT4B, ENSG00000245910, USP24, NCBP2, REXO4, ENSG00000149557, RBFOX2, CCNG1, SNAPC2, POLR1F, ZNRF3, ENSG00000253695, PRKAG2, ENSG00000263307, VASN,
PPIL1, MUC1, AC012306.2, TNFRSF11B, AP1S1, PRSS21, ZKSCAN2-DT, USP36, KDM7A-DT, ENSG00000270607, DNTTIP2, BLM, GTF3C6, HERC2P2, EVA1C, ENSG00000176882, RAB21, DDB1, ENSG00000226968, GBA1LP, ITPKC, PRAP1, GRHL1, HIGD2A, GOLGA7,
RNF103-CHMP3, LOC124908064, DDX1, ENSG00000234279, FMC1, MEAK7, ZNF263, TMEM191C, PPA1, PRRG1, KCNN2, ATXN1L, MEGF11, CRYM, ENSG00000264920, RHOC, ZNF106, TIMM8B, ANKRD28, TMEM191A, PLEC, ENSG00000267340, NPC1, PRIM1, LRRC47,
TTLL5, ENSG00000236750, DCAF12, ENSG00000273432, NOC2L, FXR2, MAP7D3, COMT, LOC284788, ENSG00000255292, ZNF521, H2BC9, NOVA1, AL139424.1, PTPRB, EEIG1, AC015726.2, TXNRD2, PPP1R3D, MINDY4, AC135178.4, MTHFD1, NFRKB, ANKMY2, KCTD7,
ADNP2, TSPOAP1, LRRC49, AC254633.1, RAB3B, NUDT4, ENSG00000263212, PODXL, TMBIM4, GCAWKR, PDCD2L, NOVA2, TMEM147, CILP, COLEC11, F3, HEBP2, RNU6-776P, RNF32-DT, KDM6B, CAPG, RBM26-AS1, ENSG00000256407, PIGB, BRCA2,
ARHGAP8, DUSP2, RPL21, KCND3, MCMDC2, SBDSP1, DOK6, ADAT1, FLNB, FBXW4, KLHL26, LOC780529, MGA, AC010735.2, TENT4B, TSFM, EPB41, LASP1, ENSG00000251535, RHBDL2, ACBD5, PROSER3, NFIB, CDK7, TIMM21,
ENSG00000277142, TIGD3, MAD1L1, AC000403.1, SLC25A13, SPG21, NBPF26, CEBPZ, GTF2H3, ATP5IF1, LINC00937, NRIP3-DT, LIMCH1, LINC02893, ARHGEF11, XTBD1, TFRC, PEX5, TMEM14B, AC063976.1, TM4SF4, POU3F1, SZT2, CENPI, EOGT,
TM7SF3, ENSG00000257622, ANKRD37, LOC105370103, ENSG00000254140, ENSG00000258017, RN7SL521P, STIM1-AS1, ENSG00000228782, PMF1, ZNF649, AL138762.1, BCL9, FAT4, ENSG00000237352, SETX, PKP1, AL592295.4, VEGFA, DSTYK, MYOM3, DDX24, TRA2A, ZNF329, TMEM187,
ENSG00000271853, PTPRG, TRAPPC3, SLC25A6, YPEL4, CREBZF, PHYHIPL, AP005137.2, ENSG00000228432, HSPA5-DT, CCDC185, MYLIP, ENSG00000217801, MIR4317, TTPAL, EBLN3P, WDR11, RN7SKP91, CFAP74, AL137009.1, MTHFSD, GNB1, STX18, GLUD1P3, NUDT6,
CDH13-AS2, ADGRF1, ENSG00000227195, TRAF3, MGRN1, FAM76B, CMTM7, PEBP4-AS1, KLHL13, MPHOSPH8, SNORD95, PPHLN1, TMSB4XP4, FOXN3, ZNF28, SYNJ2BP-COX16, HAX1, PPP1CC, SEMA4C, PPP1R3B, IFNAR2, CCDC82, ARL6IP1, FAM151B, LONRF3,
FKBP11, ZNF230-DT, NIPSNAP3A, ENSG00000283332, SMIM12, RYR1, TAF4B, JMJD6, SETBP1, CPM, TMEM177, CCDC137, RNA5SP284, AUTS2, ENSG00000144785, ARHGAP18, PSMD3, PAGE5, PHYH, MISP3, OAZ2, ENSG00000120709, ENSG00000228506, AL162386.2, YRDC,
STARD3NL, SLMAP, MARCHF7, DYNLRB1, WNT3, ZNF19, PNPT1, OSM, ENSG00000279609, DSE, ZNF561-AS1, MANBAL, ISG20, CLTC, ENSG00000250349, LOC124904522, ELF4, AL513211.1, USO1, NAPRT, FMNL1-AS1, FRG1BP, ECH1, PIBF1, PLD1,
TTLL13, AC005920.1, TLR10, PIEZO1, RMC1, LOC124906892, SEPTIN9, AVL9, CHAMP1, AC007881.3, CYCS, SOX9, MAGOH, KCTD21-AS1, TIMM29, ZNF621, FAUP4, YOD1, PDP2, COQ4, FOXP4, PPP5D1P, ENSG00000266575, LMO4, ZBTB33,
ZNF271P, BRSK1, SNX14, CHGB, CCDC184, POLR1H, ZNF135, FARP1, DHCR7, STPG2, LOC101928796, FAR1, BEND3, MSANTD4, HGS, TEX264, SMYD5, ACBD4, MIS12, LOC124903670, RBKS, DGAT2-DT, ENSG00000251521, RHBDD3, AKAP7,
SLC5A4-AS1, SEPTIN7P9, UBE2Q1, C16orf86, AMIGO1, MATCAP2, EMC1, CCDC126, AC026803.1, AP001363.2, ENSG00000272277, RPRD1B, ENSG00000257252, ENSG00000169084, AC005332.1, RADX, FBXW7, IPO11, KCNQ1OT1, ENSG00000233483, FAAH, DCLRE1B, USP51, POC1B-GALNT4, DISP2,
MIR6068, XKR6, LPAR5, SHB, ZNF667, SP140L, ANKRD36B, PIGBOS1, POLDIP2, LRRC41, FHIP1A-DT, SRRM1, FOXP1, RGS17, ZNF658, PIP5K1B, GTF2A2, BCL2L2, AGO4, USP39, STEAP2, RNPC3-DT, BTG3-AS1, PITPNA-AS1, CPNE2,
RAP2B, ENPP5, VAV2, ENSG00000231881, NUF2, EVPL, RNA5SP283, MTUS1, TCFL5, RPS11, NTAQ1, CACNB1, NDUFB11, ELOVL1, GARIN5A, MC1R, ENSG00000164053, EEF1D, RAD51-AS1, DNAAF10, AL691432.2, APIP, AC010504.1, EFCAB10, FADD,
PDE8A, ZNF528-AS1, GTF2A1L, HSPA9, PATZ1, HOOK3, ATPAF2, ENSG00000248996, RUBCNL, ENSG00000256500, HOXC13, ENSG00000249590, ATE1, OGDHL, BCAM, CLK4, SUV39H2, GABBR2, WDR17, RFFL, H2AZ1, ST8SIA6-AS1, PIKFYVE, LEPR, OLA1,
ENSG00000254842, SLC66A2, ATP5MJ, DNAJC9-AS1, SNX13, RPS4XP16, CYP4V2, FAM184A, PDLIM5, SOHLH1, BORCS5, OST4, TMEM182, RRS1, PRICKLE1, SAR1A, MAP6D1, TAMALIN, ZNF670, TOR3A, HDAC11, AL390816.2, AP000640.1, TFB1M, MED4,
LINC03015, TRAF2, USP46-DT, GUSBP1, SLC25A23, IKBKB, UNC5D, RTCB, TLE6, ABCF2, LOC124904686, AL020996.1, LINC02982, ZDHHC18, ENSG00000235338, KDM2B, SRD5A3, SMIM30, PPM1G, ENSG00000263958, C1D, PNPLA4, LOC124906712, KCNIP2, AXIN2,
GPALPP1, HOXC9, ZNF793-AS1, CAMTA2, FAXC, G6PD, INTS2, ENSG00000229291, HSF1, ANO2, DPP9-AS1, SYT5, ENSG00000251015, ENSG00000257433, PYCR3, ADCY6-DT, AL360182.2, H2AC6, GOLGA6L2, ZIC4, FBXO46, CYREN, CFLAR, NUDT5, SYP,
ROSSALIND, MMUT, CTBP1, EPN2, MORC2-AS1, C6orf62, UGDH, ANXA5, LZTFL1, RPUSD3, STAU2, TEX22, PRPF38B, TDH-AS1, ZKSCAN1, COL25A1-DT, SLC45A3, HRC, PHACTR2, TBC1D23, CBY1, ADM, CBR3-AS1, COPS2, ENSG00000273677,
TIMM13, GBX2, ZNF681, ATP6V1C1, MTCL1, KCNJ2-AS1, ZNF564, NLE1, CENPL, ZNF580, CNTNAP1, VNN2, BRD8, ISYNA1, PPIAP68, LSM5, GSK3B-DT, CABP1, BAIAP3, AP5M1, ZNF480, MIR6819, SLC51B, CWC22, KCMF1,
LOC124900193, DHRS4, KPNA3, RNVU1-22, DPP4, PPT1, MMP24OS, HARS1, VCL, ENSG00000281501, AC126696.1, SLC75A1, PITPNA, AC012363.1, NEDD9, RHOA, DDX10P2, ENSG00000272888, TTYH1, THY1, CORO1A, ITGAE, AL355803.1, PTBP3, NFKBIB,
SMIM2-AS1, HSCB, B3GALT5-AS1, DPM2, C1orf56, ADGRL1, PSMB10, ZNF611, KIAA1549, ZNF468, FAM185A, C6orf136, LINC01482, PATL1, IRX3, MTM1, PREP, NBEAL1, ZNF578, RELA, PDCL3, CDKN1A, BCKDHB, TFEB, ENSG00000228624,
RANBP10, GAS6-DT, WDR45, TMEM231, ENSG00000253688, WNT2B, ACSL6, SPRING1, ENSG00000224616, HERPUD1, SNX29P2, RAB5C, TGFBR2, ZC3H8, ENSG00000275613, AK7, ZFY, PRPF40B, UBE2D2, EIF2AK1, FBXO41, ECI1, COPS3, RNA5SP242, ENSG00000261239,
SPECC1-DT, PRPSAP1, USP53, ENSG00000228532, ING2, CCDC38, MINCR, FBXO33, SYBU, DPEP1, MPG, PGR, MIX23, AC026471.5, ACADSB, RN7SL160P, USP15, CHST11, XRN1, TRIM28, EXD1, ADA2, ENSG00000237863, ADGRG7, CNDP2,
ENSG00000235151, ENSG00000225978, AC244453.3, NUP155, GDNF, MIR3181, SIX3, ENSG00000271616, SCAMP1-AS1, AC011481.1, ENSG00000259132, ZNF546, ENSG00000228144, ST6GALNAC1, PTPRF, EIF4G1, NOD2, EFNA1, CDC40, ACAA1, TRAPPC2L, CUX1, LINC01829, PDCD4, TMEM165,
AL161937.1, TACC3, IQCB1, C1orf105, ACTL6B, AKAP13, SUZ12, CNGA4, ATXN2L, DAGLA, OPRD1, SMCO4, ZC3HAV1L, INHBE, MORN5, OIP5, GCH1, ENSG00000272677, VSIG10L, FUCA1, TBCB, TRDMT1, SYVN1, PCDH10-DT, ASGR1,
FZD4-DT, TTC9C, CARD19, EHHADH, HCFC1R1, TEDC2-AS1, CDH26, EXOC2, ADPRHL1, SH3BP2, OPCML, ADAM22, CTBP2, TMEM217, MBOAT1, LRIG1, CNNM2, FAM87B, SNX2, SECISBP2, AC026691.1, PLPPR1, DNAI4, GSTZ1, PXN-AS1,
ENSG00000257476, ATG4C, AKIRIN1, NXT2, GPR157, STK38L, ZNF252P, AC100791.1, FOXL2, PXK, RIOK2, TIMM17A, SLC60A2, ABHD17A, CRABP1, HAUS5, GABRB2, PAFAH1B3, CLK2, LINC00620, TTC8, C15orf61, DNAAF9, LOC375196, DSTN,
RNA5SP528, LOC124900430, CCDC74B, DOC2A, NRM, MAL2, PPP1R3E, DNAJB9, GPI, IFT70B, ITCH, AL158152.2, VGF, EPG5, LINC01607, LINC02537, ASB16-AS1, C1orf52, PA2G4, AP001107.3, DPH6-DT, ATP6V1C2, ENSG00000234816, ZNF311, CYFIP2,
DVL1, AC008608.2, RAET1E-AS1, IFT46, BRWD1, UMAD1, LEMD3, STEAP1, CEP63, FGFR1, RNU5E-1, TESC, TSPAN1, PHLPP2, VMAC, ABHD10, SLC7A8, ORC6, B3GLCT, ENSG00000277524, HNRNPM, CDC37L1, TMEM126A, EDEM1, AGGF1,
NR6A1, MCM4, ENSG00000276309, GLRB, MIR148A, INKA2, CGB2, GLA, MIR3649, LINGO1, LINC00051, SELENOF, ALOX5, NUP93-DT, EFNA5, PENK-AS1, CCDC12, WASHC3, ENSG00000255254, RNF130, ARHGEF16, SNX4, CFAP73, TAPBPL, IQCH,
ENSG00000245526, GTPBP8, LACTB2, AC093503.1, CACNG4, HIBCH, AC012676.3, GMCL1, RNU6-1055P, ICAM2, CMTR1, ADAM23, NEURL1B, PDIK1L, GSAP, PTGS1, PPIP5K2, HYOU1, MAGEC1, IRF2, MIR4453HG, VEGFC, CKAP2, SYN2, TLCD1,
CEP15, TNFRSF10A, NF1, FUT5, SLC2A12, NT5DC2, OXA1L, NLRP14, ENSG00000280440, NLGN4X, CDK10, PPP1R13B-DT, WDR20, CEND1, HAVCR2, KPNA1, PLOD3, CCDC97, MCM6, CBX1, ZNF34, GDPGP1, SPART-AS1, ENSG00000203363, ENSG00000278013,
PMF1-BGLAP, FAM50B, IRF2BPL, UQCR10, RSBN1, SOX6, PDPK1, DNAJC3-DT, CAP2, AC006449.6, SIRT1, ENSG00000228283, ZNF75A, ZNF30, HIST1H3B, ENSG00000273299, SNX22, SOS1, CYP4F12, DARS1, BRD7P5, ENSG00000264187, C11orf98, YBX2, PPDPF,
TRAF3IP2-AS1, C5orf22, SYNGR4, H2BC18, ERF, SMAD4, PKMYT1, NARF, SPINT2, AC011495.3, AL049612.1, MFSD8, AP2M1, TSNARE1, BCAP31, LHX1, FKBP8, GMNN, QSOX1, MCL1, ENSG00000279069, ZNF664, AL356652.1, PATJ, SDHAP3,
TOP3B, ENSG00000236751, ZBTB7A, STRADB, RPL18, PAN3, SENP1, TP53BP2, PLEKHO2, RNU6-1237P, AC112236.2, CHM, ARHGEF37, NFE4, GRAMD1B, ENSG00000267228, ENSG00000233246, HS3ST3A1, TGS1, CDCA8, RPL9, PTPN12, RFX7, SLC16A13, TMEM115,
ENSG00000231170, AK3, CHRM3, FRA10AC1, RNASEH2B, CPE, HECTD1, RABEP2, AL139142.1, R3HCC1, TGIF2, ENSG00000259171, AL121985.1, MET, FER1L4, AC051649.1, AC010327.5, MIRLET7I, ZFYVE1, PICK1, CRIP3, ICAM1, SNRPE, ERLIN2, DOCK6,
AGBL3, NOMO3, C17orf107, SLC45A4, SHF, IQCE, AFG2A, SESN2, PLAAT5, LINC01606, NME9, MANEAL, TRAPPC14, TNRC6C, ENSG00000249240, AC110285.5, RAB36, SEPHS1, HMGB3, LRRC40, KGD4, CEP104, AC074050.2, TAF4, MIR4323,
GLS, NDUFB2, TLL1, MED22, CFAP119, MSI1, ENSG00000280331, ENSG00000268230, FAHD2A, ENSG00000227803, ENSG00000249741, PSMD1, HEATR1, SLC51A, MFGE8, DHX9, PHLDA3, AC007250.1, BCL9L, HIGD1A, ZNF319, NISCH, PLEKHG5, BMP3, LOC105374796,
ENSG00000255063, ENSG00000236347, DEAF1, DNAJC17, ENSG00000277602, MAP1S, VAV1, SMIM10L2A, HMGCR, SIAH2, NFIC, LIPH, PRDM6-AS1, RITA1, LITATS1, CHCHD4, NEDD8, ZNF563, POLR2G, MCCD1, CACNB3, RXFP2, PURA, RTL8A, STXBP5-AS1,
GPR107, AC083880.1, ENSG00000267282, SLC46A2, ECHDC3, NHLRC2, ENSG00000263809, ADRA1A, PBK, TDRD10, ENSG00000251131, ST7-OT4, RPL23AP21, AC104472.1, FBLN7, PRKACB, RASGRP2, NRN1L, CRIP2, KLF2P2, FKBP4, FBXO17, PPP1R13L, ABRAXAS1, DTWD1,
LSM8, HECA, NT5C3A, SLC25A17, SULT2B1, RAB7A, LLGL2, EIF1AX, FCHSD2, ENSG00000279407, ZNF460, ZNF761, ULBP1, VASH2, ENSG00000263020, PRMT1, ZNF823, NFKBIE, LOC105373974, SALL4, AL583852.1, CETN2, AKAP8L, AL513534.2, ZNF655,
TRIM47, ZNF544, CTSV, THOP1, EIF4H, PDCD6IPP2, LDOC1, CCDC71, HMG20A, NDUFV1, ENSG00000228175, RAB8A, ATP13A2, ZNF112, RFX4, MARK4, MRPL48, FEM1B, SERP1, ZNF84, NES, DIAPH1-AS1, PGGT1B, SPATS1, MIR548AL,
H2AZ2, ENSG00000139323, CENPN, ZNF518B, FZD8, NBPF9, PHF24, NIPA1, HNRNPD, DVL3, DST, ENSG00000233255, TRAPPC6A, ENSG00000261800, COL18A1, CCNY, ENSG00000251445, NKX2-1, AURKB, LIG1, GAPDH, PDE2A-AS1, SLC39A13-AS1, ENSG00000251151, MCOLN1,
SLFN12, SSU72-AS1, FSAF1, ATP6V1A, TMEM128, RTN1, OARD1, AP000350.5, NFATC2, ZNF652-AS1, ALKBH6, ENSG00000233836, ENSG00000260282, MNT, DET1, MFN2, TRAM1L1, MAN1A1, PPP3R1, ARID1B, ENSG00000277971, HS3ST2, LGALSL, DBI, LGR6,
MCC, AMMECR1, BNC1, MIR8059, ATP6V1G1, MRPS14, TBPL1, TRGV8, DCBLD2, SLC25A33, SLC7A5P1, RHEBL1, PIK3R4, ENSG00000228043, CEP68, FLVCR1-DT, BMPR1A, C8orf44, EFCAB13, LHB, FGF20, DHRS13, BRAF, BRI3BP, RHOV,
TTC28-AS1, FIZ1, STK32C, AFAP1, TUB, CES4A, NAA16, GTF2H2C, SLC5A6, ZC3H10, ZFHX2, NXT1, RPL37A-DT, DBIL5P, TRIM41, SMARCC1, LMBR1L, LINC00668, CATSPER2P1, THSD4, FBXL20, AC002470.1, CEP126, AC245014.1, RAVER2,
UBE2Z, FAM241B, ALCAM, PIH1D2, TMC5, ENSG00000271474, ENSG00000253884, ENSG00000277922, CSTF2, TPM3, ID3, ENSG00000265257, EHD1, AC233702.9, ZC3H18, ENSG00000234476, CSGALNACT2-DT, SP6, CINP, FGF7, NT5C2, ENSG00000234393, FTH1, UTS2B, ACAD8,
GNPDA1, KIF5A, ENSG00000255050, ZNF7, AP001269.4, WDR3, NOP53-AS1, LIMD1, ANO8, ENSG00000264589, NTHL1, BIN1, SYPL1, HYCC1, ENSG00000271714, PTPN11, ENSG00000257319, MMP28, ENSG00000197182, AC090630.1, ANKS1A, CALM3, NEU1, PEX26, ENSG00000254860,
BLNK, PCNT, AGTRAP, ENSG00000267144, DCLK2, ENSG00000255966, ENSG00000278822, BMP6, FSD1, AL033528.2, CS, GABPA, DDX3X, AL451069.2, FCHO2, AC087289.5, AHRR, PHAX, CDC25C, C11orf52, COPS7A, FTSJ3, ENSG00000265982, TRIM29, ATP13A1,
ENSG00000214823, HHEX, BSN, ENSG00000260714, MIR762HG, RNF150, ZNF618, AF129408.1, BPTF, TBKBP1, MTA2, HAND1, AXDND1, EEF1AKMT2, ENSG00000255280, ELMO2, SEPTIN8, PANX1, LRRC14, PTPRG-AS1, KAT5, VIM-AS1, TAMM41, TEAD4, FGF21,
ENSG00000234026, ITGA9, RNFT1-DT, ARHGDIA, TSPAN4, FDXACB1, ZNF768, SPDYA, EIF2S2, PEX11A, EHMT1, MTHFD2L, ZNF600, ZNF833P, HIKESHI, BMP2K-DT, PAPSS1, ENSG00000227775, ENSG00000253606, IL18R1, NMT2, KIF26B, PIM3, FUBP3, CCNJL,
ICAM5, B4GAT1, PHF21B, SNTA1, ZNF75D, SLC60A1, PEF1, PHLDB2, HCN3, TIAM1-AS1, MIR4706, CCT6P1, THBS4, TBXA2R, ATG5, SCD5, SEMA4D, LINC01547, AC100830.2, ZNF503-AS1, ENSG00000231294, HTR7P1, ATP1B3, ADAM17, CEMP1,
DPYSL5, REXO1, ENSG00000224653, VTRNA2-1, SMIM20, IPO9, HSP90AA1, NCS1, SLAIN2, ABRACL, CHMP2A, ENSG00000180071, WIPI2, ARMCX5, MRPS25, DNM2, BTBD19, ZNF232-AS1, RASGEF1A, NLRC4, TJP3, MIR8078, GID4, ENSG00000227508, AC022613.2,
SPATA7, ZBTB41, PEX11G, DGAT2L7P, TRIM26, CCDC163, TPTEP1, GNA15-DT, MT-RNR1, MIR3663, ENSG00000259347, ZNF524, FRMD4B, RRP1, CTDSPL, RBM8A, SLC25A27, ARHGEF3, ADD2, MAP4K1-AS1, DHRS11, ZNHIT3, DIPK2A, ENSG00000237716, HDLBP,
KBTBD7, KRT16P6, IQGAP1, ENSG00000253981, SNHG8, GALNT2, RETSAT, TMEM62, CRLF1, MIR132, LRRC38, DENR, AC016737.2, BNC2, PNMA2, SNX3, PBX2, CDIP1, COX6A1, DNAJC18, CASKIN2, HDDC3, TSEN54, ENSG00000264527, CUEDC1,
RDH11, COPG1, BSN-DT, AC010487.3, JOSD1, PEX39, FTCD, NEK2-DT, ATAD3A, SSH2, C19orf44, MTRES1, ENSG00000279699, CDYL, SLC35F6, BOLA1, ZNF213-AS1, ABHD6, DCHS2, TOB1, SPRY1, LYAR, EXOSC7, CENPQ, GDAP2,
NMNAT3, RALBP1, CDIPTOSP, ROR1, MYO1D, CHST15, EPDR1, ENSG00000264714, FTO, NR2C2AP, ENSG00000258677, MPLKIP, AVPI1, MRPS18A, PHF3, MYL12A, ENSG00000151067, ENSG00000262920, MMP11, TMEM50B, DCAF5, ZNF616, ZSWIM8, RIPK4, FAM120AOS,
HPS1, SNX30-DT, NVL, MEF2D, TK2, FH, TOMM40L, LOC101928965, GPR176-DT, CRYL1, AGFG2, BSG, ENSG00000280423, SLITRK4, THRA, ASB6, RRAGD, CACTIN-AS1, NDUFB10, TNK2, SPAST, HIRIP3, MAP2, CAMK2A, SETD4,
ENSG00000234350, ATP5F1C, ADGRL1-AS1, CHRNA5, SKIC2, CXCL8, KCNK5, DLAT, COMMD3, ENSG00000230866, ATRAID, RNU1-2, ENSG00000174840, BRF1, VSNL1, TESMIN, ABCA2, PRRT2, KLHL2, EIF2B4, PPP2R2C, TRIM8, LOC105372705, RN7SKP175, IER5L,
FBXW2, DUSP11, VWA8-AS1, CT83, CAMK2D, DDX19B, PLA2G7, BAIAP2L2, LOC100533852, FN1, PSMC2, ADGRE2, ARSG, NFATC3, SLC36A4, ZNF367, OSBP, KRCC1, CDC6, CCDC78, JAK2, CHST13, PLPP1, RPS20, PDGFD,
ENSG00000226781, ENSG00000272647, SLX4IP, PVALB, MED20, DNAAF5, TMEM67, FGGY, NIN, ZNF501, ENSG00000231840, RHBG, LOC124905134, LOC101927793, TAF5, RYK, SDCBP2, AC012322.1, USP2, LSG1, ENSG00000255568, ENSG00000278993, SUCLG2, SYN1, STX6,
GFPT1, AP005264.1, SCAANT1, AL392046.1, MILIP, AC008667.4, LDLRAP1, FBXO42, ENSG00000164393, SLC8A1, ENSG00000273217, ZNF888, PRKAA1, SMPDL3B, NSUN6, ARHGAP11A, ENSG00000271040, FAM149A, SMARCC2, KLHL17, CAPRIN2, CTB-1I21.1, BCDIN3D-AS1, ENSG00000270024, PDCD2,
SPRYD3, DAB2, VMA12, RRM2B, FDXR, CALHM2, PIGO, ADHFE1, FAM186A, C17orf100, PRORP, ZNF76, MRPS24, ZNF493, DUOX1, PALB2, TTK, PNPLA8, ZNF227, NBPF1, FOXG1, PRKRA, C19orf81, RNF114, NAA40,
AC006238.1, GOT2, EFHC2, CDC25A, TENT5C-DT, SYNGAP1, COL6A4P1, UBE2H, UBE2V2, NRXN2, RPS9, SIL1, HNRNPA0, UBTD1, LOC105374971, ENSG00000229766, COX14, UBAC1, NSMCE4A, FBXL15, MTOR, ZSWIM3, JAG2, GAS6, ZNF607,
ENSG00000260328, ADIG, MIR5700, DDX54, ENSG00000233547, RPL19, ENSG00000278962, ELOVL2, CALCOCO1, INTS15, LHFPL2, AC131235.3, ENSG00000253553, NSL1, TWIST1, AC012313.9, MIR483, MX1, PIK3CD, CYGB, MEX3A, ENSG00000239332, KIAA1191, TFAM, ZNF766,
YAE1-DT, AC005288.1, SCN5A, PAPOLA, SAE1, GNMT, CD99L2, GNA13, PAXBP1-AS1, BTF3L4, GTF2A1, ENSG00000230530, PGBD5, LOC105370921, EI24, PRKCH-AS1, MED21, CNP, FAIM, ENSG00000260170, GRAMD1C, ENSG00000260669, LINC02724, GEN1, CACNA1D,
ENSG00000272662, NAPG, LINC01902, ENSG00000214439, FBXO11, SLC60A2-DT, ENSG00000261691, TMEM190, LINC00656, CCZ1, P2RY2, SPEF2, CCAR1, ENSG00000233396, ENSG00000254427, TSTD1, MIR205HG, PARG, PPP1R35, DACT1, ERBB4, DTX3L, ARHGAP32, ENSG00000234678, ARL16,
DERL3, CBFA2T3, AC073263.2, FOXP2, AL138916.2, GCC1, WNT1, RFESD, INTS6L-AS1, ENSG00000152926, ATXN7L3, LRRC51, ALKBH3-AS1, MRPS28, NR2E1, ERI1, MTPAP, ENSG00000226954, SNHG31, RPL30, SACK1F, MACF1, AL513320.1, ANKRD53, IBTK,
RTL8C, PLAUR, CDC25B, ETAA1, SLC30A6-DT, PTPRZ1, PRICKLE3, SLC35D1, AKAP11, MAN2C1, SFXN3, S100A14, FTCDNL1, LOC105374593, ZNF121, RB1, KIF1B, ERCC6, RNF144A, CSNK2B, MIR4664, BLOC1S5-TXNDC5, SELENOT, PCCA, DLG1-AS1,
CKS1B, MRPL43, ICAM3, TMED7, WDR1, GPC1, TNIK, AVPR1B, RBBP9, SMUG1, TMEM80, ENSG00000266933, VMA21, FAR2P2, AC024651.2, LRRC37A3, RRP36, XPOTP1, LINC01992, HES4, RIC8B, ABCA17P, TUBB, CISH, SYNJ2,
AC109597.2, AC090983.1, CNN2, GATC, BCL7C, ST7L, CTC1, NDRG1, ZFP36L1, GAREM1, PLEKHG4, RAF1, CSAG1, POM121L9P, WASHC2FP, AL732314.6, UBN1, MAP3K1, ENSG00000282995, NFAT5, AC012508.2, SEPTIN7P13, SEC63, NT5DC3, MEF2C,
AL158151.3, IMPA2, ZNF763, AL136309.4, SRD5A3-AS1, MRM1, IFT81, TSPY16P, TMEM50A, MRPL11, ANKZF1, FBXL17, AL450992.1, SLCO5A1-AS1, AC010719.1, AL136307.1, ACTG1P25, DYNLL1, SPA17, RNVU1-3, AC022034.4, MARCHF8, INO80E, ENSG00000253832, BTBD9,
C17orf113, TBX18, LAP3, TENT5C, PHKB, STXBP4, ENSG00000182814, ENSG00000228791, CCDC92B, EFHD2, CDA, TOGARAM1, RPRD1A, MIR4632, AP003119.3, GMPS, ENSG00000247699, ZMYM6, CERS4, BMP8B, ZNF669, PSME3, TCERG1, LITAF, ECI2-DT,
CRY1, DMTN, DENND4B, USP42, NR1I2, NLRP1, HCP5, SACK1H, HMGCL, BAX, MIR200CHG, GINS4, DPY19L2, OXSM, IGSF1, NDUFC2, CDK4, MSC-AS1, IZUMO4, HSPH1, PDGFB, MAP3K2, MIR3678, ENSG00000249738, CENPF,
ZNF207, LINC02037, ZNF473, LEF1-AS1, UFSP2, STK32B, FAM120B, IRAK4, ZFAND5, SKP1, MCM8, ARPC2, INTS8, ENSG00000225741, CD33, ZNF818P, ENSG00000274322, TEP1, HBS1L, H2AC25, LONP2, MAGI3, AC133919.1, TRRAP, MDC1,
GCC2, RAD54B, SNAP23, EXOSC3, TRADD, SPMAP2L, AC018653.1, ENSG00000267334, L3MBTL1, SNCA, CCDC62, NMB, ENSG00000270393, TMCC1, AC010325.2, MYEOV, MIR3190, CREB5, SLC16A6, SLC31A2, H1-1, VWA5A, LOC101927896, PRKCH, AL807752.5,
HUWE1, COX20, LOC107985020, CASTOR2, TMEM98, NUDT2, LOC100287808, GASK1B-AS1, TMT1B, AL121820.2, ACTA2, DNAJC14, VIPR1, USP38-DT, ATOSA, MTSS2, ATPSCKMT, MKRN2, TMEM161A, USP10, TPGS1, MARVELD3, ENSG00000237612, PFKP, AC007686.3,
KMT2D, TTC36-AS1, PARAIL, PRSS30P, ARB2A, STX16-NPEPL1, BIVM, THUMPD2, RPL18A, ZNF773, INPP5K, HP1BP3, SPIRE2, RPGRIP1L, ADAM9, TRIB2, GSTM4, NFKBIA, SUCLG2-DT, CNKSR1, MCU, CDK2AP2, OXTR, MIR3661, SBNO1,
UBE2L6, HDAC4, NDUFV2-AS1, AZGP1, WNT7A, ZNF165, TOR1A, LIPT2-AS1, AGO3, ENSG00000259738, CFAP91, ATP6V1B2, MIR191, POP1, GOLM2, FGD5P1, KDM3A, ENSG00000279840, ENSG00000256825, EGFL7, TXNDC15, LINC02135, SCD, ENSG00000114374, GGPS1,
GGT1, LSM14B, ENSG00000224897, PIAS4, MTX1, SNORD13, SLCO4A1, PLBD2, TSC2, UQCRB, CSF1, ZMYND10, BCAP29, SNORA71D, ADPRM, NDUFS1, CFAP221, HYAL3, SAMHD1, FOXN4, NR2F1, STX1A, ZNF195, TMEM263, ATPAF1,
CPLANE1, SNORD27, ACAA2, NDUFB8, AC135048.3, ZNF443, NIPSNAP1, GAB3, SPAG7, TMBIM6, NOC3L, UBXN2A, MTFR1L, EXOC6, AP006287.2, OTUD6B-AS1, PAFAH2, ENSG00000274864, BAG3, ENSG00000235013, INHBA, KCNG1, ENSG00000261439, LRP2, AC009163.1,
CRMP1, RCN1, GXYLT2, EEF2K, BTBD7, RN7SKP11, AL357673.2, OMA1, GDF6, SDR39U1, RBM22, SNU13, LIFR-AS1, SYT17, MID2, SORBS1, HDAC5, COIL, IQUB, JUP, RPL29, RPL38, PRDM10-DT, ENSG00000257135, DPY30,
TMEM154, FAM117A, PEX3, KDM4B, FGL2, MED30, MRPS5, RWDD1, STAT2, BMP4, ALDH2, MEAF6, HSPA12A, ATAD2B, AC103702.1, CCDC107, ENSG00000258741, MIR933, ZNF436-AS1, LOC100130612, IRAG1-AS1, DHX33, TMEM114, AC005486.1, ENSG00000258091,
LOC105378305, RPUSD4, HEMK1, LCE3E, B3GALT6, SLX9, SPC25, PACRG, CPA4, AL023881.1, AC011815.1, ARHGEF7, MTMR9LP, ENSG00000268889, HDGFL2, RASAL2-AS1, PSMD2, SETD1B, AC093010.2, RAP1A, ST20, OXSR1, YTHDF1, MYO1B, NOA1,
AMOT, HAT1, SRPK1, FKBP14, HDAC2, GRIK1, Telomerase-vert, DUSP26, PRPF8, GABRB3, ASPSCR1, AC093620.1, RPSA, RNA5SP19, OAF, ENSG00000256966, TDRD5, WWTR1, PRRT3-AS1, DNAJB6, GCLM, METTL17, SH3GLB1, HTT, UBE2S,
ACTN1, PSMC3IP, OLFM2, NYAP1, ZNF589, HMGCLL1, ENSG00000140650, MAPK4, GRB2, ASXL2, PRR4, TAS2R1, LRRC25, NDUFAB1, TUBGCP2, GATD1, WNT10B, HIPK1, DOK7, LRRC1, AP3S1, NFE2L1, PWP1, HAUS8, WBP2NL,
IMP4, SULT6B1, CDH3, RAB12, ENSG00000205361, ATP8B3, ENSG00000282827, DZANK1, IL17RA, OPA3, AL591503.1, SLC6A9, TYRO3, TMEM167B, HOXB4, LINC00957, RAB11FIP4, TMEM106A, NTPCR, ENSG00000257818, ZNF566-AS1, CDRT15P3, GTF2F2, RAB23, DIS3L-AS1

Factor: NRF1 (nuclear respiratory factor 1)
